Organism: Homo sapiens
Source: miEAA, miRPathDB GO Biological process mature

microRNAs (25):
hsa-miR-1-3p hsa-miR-130a-3p hsa-miR-130b-3p hsa-miR-144-3p hsa-miR-145-5p hsa-miR-152-3p hsa-miR-18a-5p hsa-miR-196b-5p hsa-miR-19a-3p hsa-miR-19b-3p hsa-miR-204-5p hsa-miR-205-5p hsa-miR-206 hsa-miR-21-5p hsa-miR-22-3p hsa-miR-301a-3p hsa-miR-301b-3p hsa-miR-34a-5p hsa-miR-34c-5p hsa-miR-422a hsa-miR-449a hsa-miR-543 hsa-miR-574-3p hsa-miR-590-5p hsa-miR-595

microRNA set: negative regulation of muscle tissue development
